Disease: ischemic colitis
Species: Xenopus laevis
Database: Alliance of Genome Resources disease annotations
Description: A colitis caused_by inadequate blood supply to the colon.
Identifier: DOID:0060181
Parent terms: is a colitis; is a vascular disease
Evidence codes: IEA electronic annotation

Associated genes (4):
- serpine1.L (serpin peptidase inhibitor, clade E (nexin, plasminogen activator inhibitor type 1), member 1 L homeolog): implicated via orthology, IEA based on SERPINE1 (Hsa)
- serpine1.S (serpin peptidase inhibitor, clade E (nexin, plasminogen activator inhibitor type 1), member 1 S homeolog): implicated via orthology, IEA based on SERPINE1 (Hsa)
- vegfa.L (vascular endothelial growth factor A L homeolog): marker via orthology, IEA based on VEGFA (Hsa)
- vegfa.S (vascular endothelial growth factor A S homeolog): marker via orthology, IEA based on VEGFA (Hsa)
